Organism: Mus musculus
Source: miEAA, miRTarBase mature

microRNAs (1):
mmu-miR-30e-5p

microRNA set: Pde7a
